Gene list: ht1080
Species: Homo sapiens
Database: Harmonizome dataset GeneRIF Biological Term Annotations
Set type: biological term
Association: gene-biological term associations from literature-supported statements describing functions of genes
Measurement: association by literature curation

Genes (22):
ANPEP, CASP8AP2, CD9, DDX5, EGFR, ENPP2, FCGR2B, HAS1, HAS2, IDH1, JUP, LIMK1, MMP2, MMP3, MMP9, PDPN, PIBF1, SLC26A2, TFPI2, TLK1, TP53, XIST
